# Encephalopathy recurrent of childhood

Organism: Homo sapiens
Source: Enrichr library Rare Diseases AutoRIF ARCHS4 Predictions
Set type: genes associated with a disease
Resource: https://amp.pharm.mssm.edu/geneshot/

Genes (200):
ABCA2, ABR, ACAP3, ACIN1, ADAM11, ADGRB2, ADGRL1, AGAP3, AKT1, ANAPC2, ANKRD52, AP3D1, ARF3, ARHGAP35, ARHGEF11, ARHGEF25, ASPNAT, ATN1, ATP13A2, ATXN2L, ATXN7L3, BAG6, BRSK1, BTBD2, CABIN1,
CALM3, CAMKK2, CAMTA2, CARM1, CCAR2, CDC42BPB, CDK16, CENPB, CEP170B, CHERP, CIC, CLIP2, CLPTM1, CLSTN3, CLUH, DAB2IP, DCAF15, DCTN1, DGCR2, DGKZ, DLG4, DNAJB2, DNAJC5, DNM2, DVL1,
DVL3, DYNLL2, EEF2, EIF4G1, ERF, FAM168A, FAM168B, FBRSL1, FBXL19, FBXO41, GABBR1, GAK, GAS7, GCN1, GDI1, GIT1, GNB1, GNB2, GNL1, GRINA, GSK3A, GTF3C1, HCFC1, HCN2, HIRA,
HNRNPL, HNRNPUL1, HNRNPUL2, HTT, HUWE1, IGSF8, INF2, INPPL1, INTS1, ITPK1, KCTD2, KDM5C, KHSRP, KIF1A, KLC2, LMTK3, LRP3, LYNX1, MAP3K10, MAPK8IP3, MAZ, MEGF8, MGRN1, MINK1, MLLT1,
MOGS, MPRIP, MTA1, MTSS2, NACC1, NACC2, NCDN, NCOR2, NCS1, NELFB, NEURL4, NFE2L1, NISCH, NOP9, NUMA1, PCNX3, PDZD4, PHRF1, PI4KA, PIP5K1C, PKD1, PKD1P1, PLCG1, PLEKHM2, PNPLA6,
POLR2A, POM121, PPFIA3, PPP1R12C, PPP1R9B, PPP3R1, PPP6R1, PPP6R2, PRKACA, PRPF19, PRPF8, PRR12, PRRC2A, PRRC2B, PTPA, PTPN23, RALGDS, RANGAP1, REXO1, RNF187, RNF40, RP11-958N24.1, RP5-1187M17.10, RPTOR, RUSF1,
SBF1, SCAF1, SCRIB, SEC16A, SENP3, SEPTIN9, SETD1A, SGSM2, SH3GLB2, SIN3B, SKI, SLC25A23, SMG5, SNRNP70, SPTAN1, SPTBN2, SPTBN4, SRCAP, SREBF2, SRRM2, STRN4, SUPT6H, SYMPK, SYNGAP1, TAOK2,
TBC1D9B, TEF, THRA, TLE5, TMEM259, TMEM63B, TNK2, TNPO2, TOM1L2, TPPP, TRIM28, TRRAP, U2AF2, UBTF, ULK1, UPF1, USF2, USP19, XAB2, YWHAG, ZC3H7B, ZER1, ZMIZ2, ZNF358, ZNF865
